Organism: Homo sapiens
Source: Alliance of Genome Resources disease annotations
Evidence codes: IAGP association of genotype and phenotype

Associated genes (2):
- LMNA (lamin A/C): implicated, IAGP PMID:25469153
- NKX2-5 (NK2 homeobox 5): implicated, IAGP PMID:16896344

Disease: atrioventricular block
A heart conduction disease that is characterized by the impairment of the conduction between the atria and ventricles of the heart.
Identifier: DOID:0050820
Synonyms: Atrioventricular Blocks; Atrioventricular Conduction Block; Atrioventricular Conduction Blocks; AV block; AV blocks
Parent terms: is a heart conduction disease; is a Heart Block
Child terms with annotated genes: atrial heart septal defect 7 (1)
